SIK1 (salt inducible kinase 1)
Homo sapiens, KEA3, HIPPIE library

Content: binding partners from HIPPIE

Interacting proteins (26):
- CRTC2 (CREB regulated transcription coactivator 2)
- VAPA (VAMP associated protein A)
- GINS4 (GINS complex subunit 4)
- HDAC5 (histone deacetylase 5)
- APPBP2 (amyloid beta precursor protein binding protein 2)
- PRKAA1 (protein kinase AMP-activated catalytic subunit alpha 1)
- STK11 (serine/threonine kinase 11)
- XPO1 (exportin 1)
- RPL3 (ribosomal protein L3)
- TAB2 (TGF-beta activated kinase 1 (MAP3K7) binding protein 2)
- YWHAZ (tyrosine 3-monooxygenase/tryptophan 5-monooxygenase activation protein zeta)
- SUPT5H (SPT5 homolog, DSIF elongation factor subunit)
- SIK3 (SIK family kinase 3)
- MCM2 (minichromosome maintenance complex component 2)
- EEF1A1 (eukaryotic translation elongation factor 1 alpha 1)
- CD247 (CD247 molecule)
- FBXO22 (F-box protein 22)
- RPA1 (replication protein A1)
- HSD17B8 (hydroxysteroid 17-beta dehydrogenase 8)
- PRKACA (protein kinase cAMP-activated catalytic subunit alpha)
- H2BC21 (H2B clustered histone 21)
- MAP3K7 (mitogen-activated protein kinase kinase kinase 7)
- UBE2E1 (ubiquitin conjugating enzyme E2 E1)
- GINS2 (GINS complex subunit 2)
- ELAVL1 (ELAV like RNA binding protein 1)
- SIK2 (salt inducible kinase 2)
